# FAR/SIP/STRIPAK complex

Organism: Candida dubliniensis CD36
Source: Gene Ontology annotations
Aspect: cellular component
Evidence codes: IEA electronic annotation

A conserved protein phosphatase type 2A complex which contains a protein phosphatase type 2A, a protein phosphatase regulatory subunit, a striatin, an FHA domain protein and other subunits (at least six proteins). In fission yeast this complex negatively regulate the septation initiation network at the spindle pole body.

Genes annotated directly (1):
- TPD3 (protein phosphatase 2A structural subunit): part of, IEA

Identifier: GO:0090443
Synonyms: SIN inhibitory phosphatase (SIP) complex; SIN inhibitory phosphatase complex; SIP complex; striatin interacting phosphatase and kinase complex
Parent terms: is a protein-containing complex
